microRNA set: GO0070245 positive regulation of thymocyte apoptotic process
Species: Homo sapiens
Database: miEAA, miRWalk GO mature

microRNAs (30):
hsa-miR-504-5p hsa-miR-34a-5p hsa-miR-25-3p hsa-miR-335-5p hsa-miR-27a-3p hsa-miR-186-5p hsa-miR-125a-5p hsa-miR-222-3p hsa-miR-214-3p hsa-miR-16-5p hsa-miR-10b-5p hsa-miR-296-5p hsa-miR-612 hsa-miR-454-3p hsa-miR-155-5p hsa-miR-1285-3p hsa-miR-21-5p hsa-miR-150-5p hsa-miR-608 hsa-miR-221-3p hsa-miR-605-5p hsa-miR-483-3p hsa-miR-380-5p hsa-miR-92a-3p hsa-miR-15a-5p
hsa-miR-125b-5p hsa-miR-485-5p hsa-miR-30d-5p hsa-miR-324-5p hsa-miR-30a-5p
